GO term: formate transport
Species: Pseudomonas aeruginosa PAO1
Database: Gene Ontology annotations
Description: The directed movement of formate into, out of or within a cell, or between cells, by means of some agent such as a transporter or pore.
Identifier: GO:0015724
Parent terms: is a monocarboxylic acid transport
Aspect: biological process
Evidence codes: IBA biological aspect of ancestor

Genes annotated directly (1):
- PA2777 (hypothetical protein): involved in, IBA
